ZNF680 (zinc finger protein 680)
Homo sapiens, ChEA3 tissue library, upper GI

Content: genes co-expressed with the factor in samples of this tissue

Co-expressed genes (300):
PPP1R8P1, RPS2P39, UBE2CP1, DIRC1, AC004754.3, RPL36AP13, IL12A, RP11-161H23.10, CXXC1P1, OR1J1, RPL29P3, MKRN5P, TMEM177, PABPC1P4, UBE2SP2, FGF20, MCRIP2P1, ZNF749, NIPA1, STS, ZNF805, ERCC6L2, RP11-476B13.2, AC069257.6, RP11-308D16.2,
MTND4P13, CTC-232P5.4, CHCHD4, ERC1, RPS2P6, TSSK3, SUCLG2P2, NYNRIN, FZD3, ZNF20, SNRNP48, CHRNB1, AC005300.5, SYT10, POPDC2, RPS14P8, WWOX, ZBTB41, PNMA6A, ATP23, TFPI2, PRKD1, ATP5MC2P1, RP11-1099M24.8, PCGF6,
FRG1HP, WASH4P, RP11-334L9.1, PTPN2, ADAMTS7, HOXA4, HTRA1, ARL8B, TNFRSF6B, CMKLR1, TNFSF4, GYPE, OXNAD1, ZNF98, CRAT, RP11-267M23.6, RPS4XP19, PABPC5, RPL7AP71, MARCHF1, TZMP1, C11orf24, R3HCC1, BRI3BPP1, CLCC1,
CCDC159, ASB14, RPSAP52, AC005534.6, TMSB4XP2, ROBO1, METTL3, RARB, NKAIN4, CSF1, RNF145, ENY2, PLGLB1, EPOR, NSUN5, CIROZ, RP11-553N16.1, GANC, RP11-170M17.2, PTPRE, AC005262.4, LIN37, DLG1, ZNF404, CH17-264B6.3,
PUM3, RPL5P12, AD000671.6, UTP20, EPB41, RCCD1, AKAP10, PKN2, RPS3, AP3M1, CHIA, SNHG28, MTLN, NUDT15, RP11-534L20.4, METTL18, LGALS17A, RP11-1217F2.9, KIF26A, YME1L1P1, RP5-1119A7.11, AC104451.2, BDH2P1, DYNLL1P3, RP11-261C10.8,
ITGB3BP, AP000654.5, RP5-972B16.2, FKBP4P6, ASIP, ATP5MC1P6, RP11-972K6.1, DNAJC19P9, MAD1L1, SPATA25, RP11-480N24.4, SYNGR1, CXXC1, ITGB1BP1, PCGF3, SAT2, KLKP1, SNX25, CTAGE9, IGHV3-13, PGAM4, TRMT61A, RP11-760D2.13, RPS15AP1, PWWP2A,
LRP5L, RP11-320L11.2, TMEM263, PCDHGC5, KRT18P4, BDH2, RPL23AP2, ZNF250, PLAAT5, CCNK, RAB43P1, RPS27P25, ABCG5, BDP1, RP11-100N21.1, PNRC2P1, TEAD3, RPL23AP61, CASP8, RAB39A, POLR1F, LSMEM2, NFS1, YWHAZP3, AGGF1,
RSPO2, CTC-260E6.9, CABP1, FAM180A, CYP3A4, KRCC1, LIPJ, INTS14, NDUFS6, PLBD2, SFXN2, TNFSF12-TNFSF13, PCDHB7, RP11-849F2.10, HNRNPA3P11, APOM, CLDN22, XRN1, METTL24, VDAC1P4, ZNG1E, SLC35H1, BCL2L13, DNA2, ZNF492,
MS4A5, SLC38A12, ECHDC1, ACY1, DMC1, STOX1, SUDS3P1, GARRE1, TEX15, KRT8P39, CPED1, RP11-64B16.2, CTSO, FTH1P5, TACR1, RP11-302B13.5, C1GALT1C1, NCDN, AC026271.5, AC008072.1, RPS3A, FER, ZKSCAN4, SLC16A12, RP11-324H7.1,
IER3IP1, RPL4P4, COL9A1, USP44, FKBP14, TEN1-CDK3, RPL37P2, STIM2, EEF1GP1, AC090286.2, TDRD1, PMS1, APBA2, ZNHIT6, RPS3P6, SLC1A7, GP5, FFAR4, GALNT1, CRTAM, RPL21P23, CMSS1, SLC33A1, CTD-2192J16.24, RPL31P57,
TLCD4-RWDD3, RP11-848P1.9, ADAM28, RPL37A, SIVA1, HRCT1, GSPT2, KRTCAP2, MT1JP, RPL5P1, OPN1SW, MYL5, PDE11A, CHD6, TOMM6, MTHFD2L, HMGB1P35, RBSN, CEP192, ZNF140, SLC25A35, WRN, BACE2, ARL6, SNAI2,
ZNF385D, MRPL33, PHB1P4, SLC25A15P3, ADAMTS8, RPS23, NTHL1, CH17-53B9.2, MMP7, MTCYBP32, RPL21P111, MTCO3P13, EEF1E1-BLOC1S5, INSRR, ZNF501, HMGB1P1, FAM111A, LIG3, RP3-354N19.3, RPL17P51, NBR2, POMGNT2, CTA-253N17.1, NUTF2P6, SLITRK5
